FAM133B
Homo sapiens, miEAA, NPInter mature

microRNAs (66):
hsa-miR-33a-3p, hsa-miR-33b-3p, hsa-miR-3149, hsa-miR-545-3p, hsa-miR-3157-5p, hsa-miR-3121-3p, hsa-miR-873-5p, hsa-miR-1244, hsa-miR-20a-3p, hsa-miR-346, hsa-miR-1206, hsa-miR-664a-3p, hsa-miR-544a, hsa-miR-190b-5p, hsa-miR-4277, hsa-miR-567, hsa-miR-4282, hsa-miR-517b-3p, hsa-miR-548d-3p, hsa-miR-198, hsa-miR-219a-1-3p, hsa-miR-328-3p, hsa-miR-548b-3p, hsa-miR-517c-3p, hsa-miR-653-5p,
hsa-miR-491-3p, hsa-miR-548w, hsa-miR-548a-5p, hsa-miR-4269, hsa-miR-382-3p, hsa-miR-10a-3p, hsa-miR-570-3p, hsa-miR-582-3p, hsa-miR-548i, hsa-miR-493-3p, hsa-miR-374a-3p, hsa-miR-377-3p, hsa-miR-448, hsa-miR-517-5p, hsa-miR-3681-3p, hsa-miR-194-5p, hsa-miR-3163, hsa-miR-665, hsa-miR-27a-3p, hsa-miR-586, hsa-miR-1246, hsa-miR-590-3p, hsa-miR-513a-3p, hsa-miR-628-3p, hsa-miR-128-3p,
hsa-miR-362-3p, hsa-miR-409-3p, hsa-miR-4301, hsa-miR-216a-3p, hsa-miR-4328, hsa-miR-548c-3p, hsa-miR-559, hsa-miR-329-3p, hsa-miR-1228-3p, hsa-miR-548x-3p, hsa-miR-548j-5p, hsa-miR-190a-5p, hsa-miR-27b-3p, hsa-miR-335-3p, hsa-miR-20b-3p, hsa-miR-548h-5p
